Compounds and their targets, Probes & Drugs
Organism: Homo sapiens

PD228250: HTR2C (cellular pActivity 5.42)
PD225904: HTR2C (cellular pActivity 5.48)
Benzo[d]azepine: HTR2C (cellular pActivity 5.5)
PD217790: HTR2C (cellular pActivity 5.5)
PD230882: HTR2C (cellular pActivity 5.76)
PD230342: HTR2C (cellular pActivity 5.82)
PD226706: HTR2C (cellular pActivity 5.89)
N-(pyridin-3-yl)indoline-1-carboxamide: HTR2C (cellular pActivity 5.9)
PD227388: HTR2C (cellular pActivity 5.93)
PD229190: HTR2C (cellular pActivity 5.96)
PD226166: HTR2C (cellular pActivity 6.0)
PD217233: HTR2C (cellular pActivity 6.08)
PD186990: HTR2C (cellular pActivity 6.27)
PD227881: HTR2C (cellular pActivity 6.31)
PD231527: HTR2C (cellular pActivity 6.38)
PD242008: HTR2C (cellular pActivity 6.54); HTR2A (cellular pActivity 6.32); HTR2B (cellular pActivity 5.7)
PD178159: HTR2C (cellular pActivity 6.7); KCNH2 (cellular pActivity 5.41); HTR2A (cellular pActivity 8.11)
PD179861: HTR2C (cellular pActivity 6.82); HTR6 (cellular pActivity 6.94)
NELOTANSERIN: HTR2C (cellular pActivity 6.88); HTR2A (inverse agonist, modulator; biochemical pActivity 8.3; cellular pActivity 9.24; drug target)
PD177970: HTR2C (cellular pActivity 7.5); HTR2A (cellular pActivity 7.09)
PD231201: HTR2C (cellular pActivity 7.7)
VA012: HTR2C (cellular pActivity 7.8)
(Rac)-WAY-161503: HTR2C (cellular pActivity 8.13); HTR2A (cellular pActivity 7.92)
AC-90179: HTR2C (inverse agonist; biochemical pActivity 5.5); HTR2A (inverse agonist; biochemical pActivity 9.7)
[3H]mesulergine: HTR2C (inverse agonist; biochemical pActivity 9.0); HTR2B (inverse agonist; biochemical pActivity 7.9)
trichloroethanol: HTR3A (allosteric modulator); HTR3B (allosteric modulator)
GRANISETRON: HTR3A (antagonist); HTR3B (antagonist)
dolasetron: HTR3A (antagonist; biochemical pActivity 6.02; drug target); SLC6A4 (biochemical pActivity 5.03); KCNH2 (biochemical pActivity 5.07; cellular pActivity 5.07)
RICASETRON: HTR3A (antagonist; biochemical pActivity 8.2)
GRANISETRON: HTR3A (antagonist; biochemical pActivity 8.7)
Felcisetrag: HTR3A (biochemical pActivity 4.0); HTR4 (agonist, modulator; biochemical pActivity 9.4; cellular pActivity 8.82; drug target)
PD182844: HTR3A (biochemical pActivity 4.52); CDC7 (cellular pActivity 6.7); DBF4 (cellular pActivity 6.7)
WAY-327157: HTR3A (biochemical pActivity 5.0)
Chinoxalin-2-carbonsaeure-p-toluidid: HTR3A (biochemical pActivity 5.2)
KKHT-10613: HTR3A (biochemical pActivity 5.7)
Chinoxalin-2-carboxybenzylamid: HTR3A (biochemical pActivity 5.7)
PD217641: HTR3A (biochemical pActivity 5.8)
N-Cyclohexylquinoxaline-2-carboxamide: HTR3A (biochemical pActivity 6.0)
PD093542: HTR3A (biochemical pActivity 6.0); SIGMAR1 (biochemical pActivity 4.98)
PD217798: HTR3A (biochemical pActivity 6.1)
